Organism: Homo sapiens
Source: Probes & Drugs

Targets (7):
- FFP: biochemical pActivity 4.15
- KMT2A (lysine methyltransferase 2A): biochemical pActivity 4.8
- MEN1 (menin 1): biochemical pActivity 4.8
- RORC (RAR related orphan receptor C): biochemical pActivity 4.45
- KDM4E (lysine demethylase 4E): biochemical pActivity 4.75
- FBXO3 (F-box protein 3): biochemical pActivity 4.7
- ALDH1A1 (aldehyde dehydrogenase 1 family member A1): biochemical pActivity 4.55

Compound: PD233291
